Organism: Macaca mulatta
Source: Gene Ontology annotations
Aspect: molecular function
Evidence codes: IBA biological aspect of ancestor; IEA electronic annotation

Genes annotated directly: enables, IBA; IEA (4):
EAF1, EAF2, TCEA1, TEFM

Genes annotated directly: enables, IBA (4):
- TCEA2
- TCEA3
- TCEANC
- TCEANC2

Genes annotated directly: enables, IEA (6):
AFF1 CDK9 MYZAP POLR2M VHL WDR43

GO term: transcription elongation factor activity
A molecular function that stimulates the elongation properties of the RNA polymerase during the elongation phase of transcription. A subclass of transcription elongation factors enable the transition from transcription initiation to elongation, while another class rescue stalled RNA polymerases.
Identifier: GO:0003711
Parent terms: is a transcription regulator activity
